Compound: PD227733
Species: Homo sapiens
Database: Probes & Drugs

Targets (9):
- MEN1 (menin 1): biochemical pActivity 4.5
- MAPK1 (mitogen-activated protein kinase 1): biochemical pActivity 4.55
- L3MBTL1 (L3MBTL histone methyl-lysine binding protein 1): biochemical pActivity 4.6
- HTT (huntingtin): biochemical pActivity 4.9
- TGR: biochemical pActivity 4.55
- RORC (RAR related orphan receptor C): biochemical pActivity 4.75
- MAPT (microtubule associated protein tau): biochemical pActivity 4.85
- KMT2A (lysine methyltransferase 2A): biochemical pActivity 4.5
- ALDH1A1 (aldehyde dehydrogenase 1 family member A1): biochemical pActivity 4.55
